positive regulation of brown fat cell differentiation
Canis lupus familiaris, Gene Ontology annotations

Any process that increases the rate, frequency, or extent of brown fat cell differentiation. Brown fat cell differentiation is the process in which a relatively unspecialized cell acquires specialized features of a brown adipocyte, an animal connective tissue cell involved in adaptive thermogenesis. Brown adipocytes contain multiple small droplets of triglycerides and a high number of mitochondria.

Identifier: GO:0090336
Parent terms: is a positive regulation of fat cell differentiation; is a regulation of brown fat cell differentiation
Regulates: positively regulates brown fat cell differentiation
Aspect: biological process
Evidence codes: IBA biological aspect of ancestor; IEA electronic annotation; ISS sequence or structural similarity

Genes annotated directly (3):
- BMP7 (bone morphogenetic protein 7): involved in, IEA; ISS
- FNDC5 (fibronectin type III domain containing 5): involved in, IBA; IEA
- METRNL (meteorin like, glial cell differentiation regulator): involved in, IBA; IEA

Genes annotated directly: involved in, IEA (5):
ZBTB7B, RREB1, CBX4, NAPEPLD, FFAR4
